# PMC11801220-NIHMS2038999-supplement-15.xlsx-Exc-BNC2-gene_BNC2

Organism: Homo sapiens
Source: Harmonizome dataset Rummagene Transcription Factor Associations 2026
Set type: transcription factor
Association: gene-transcription factor associations from automated text-mining of biomedical literature
Measurement: association by text-mining

Genes (198):
ABCD4, ABLIM2, ACYP2, ADAM12, ADAM23, ADAM28, ADAMTS3, ADARB2, ADCY8, ADCYAP1R1, ADGRL4, AFF2, AMOTL1, ANK2, ARHGAP20, ARHGEF10L, ARHGEF3, ARHGEF40, ARL5C, ARRDC3, ASAP2, ATOSA, ATP2B1, ATP2B2, BASP1,
BCL11A, BNC2, C2CD4C, CACNA1I, CACNA2D3, CADPS2, CALN1, CAMK2A, CCDC171, CDH11, CDH18, CDK14, CELF4, CHCHD10, CHRM3, CIT, CLSTN2, CNTLN, CNTRL, COL13A1, COL25A1, CRHR2, CRTAC1, CSMD1, CTNNA1,
DBNDD1, DCC, DGKG, DGKI, DLGAP1, DLGAP3, DMD, DSCAML1, EEPD1, EGF, EPHB6, ERICH3, FAM124A, FAM13C, FGFR1, FMN1, FRAS1, FREM1, FRMD4B, FUT9, GALNT17, GALNT18, GALNT7, GLIS1, GLRA2,
GNG12, GPAT3, GPR158, GRIK1, GRM1, GRM5, GSTCD, GUCY1A1, GULP1, HDAC9, HECW1, HIP1, HS3ST4, HS6ST3, IL1RAP, IMMP2L, IQGAP2, KCTD16, KIAA1217, KLHL29, KSR2, LAMC1, LAMP5, LARGE1, LCORL,
LHFPL4, LRFN5, LRP1B, LRRC4C, LRRC55, LRRN3, LRRTM4, MAN1A2, MYO16, NALF1, NCAM2, NDRG2, NEGR1, NRCAM, NRG1, NXPH1, OLFM3, OPCML, OTOA, PALLD, PAMR1, PBX1, PCDH15, PCDH7, PHLPP1,
PKIB, PKP4, PLCB1, PLPP2, PLPP4, PLPPR1, PLS3, PPARD, PPP3CA, PRKAG2, PSD3, RAB3C, RASGEF1B, RBM48, RBMS1, RGS7, RIMBP2, RNF112, ROBO1, S100A10, SEMA3D, SESTD1, SETBP1, SEZ6L, SGCZ,
SHISA6, SHISA9, SLC16A9, SLC1A2, SLC7A1, SLIT3, SMARCA2, SMIM12, SNTG1, SOX5, SPAG16, SPIDR, ST6GALNAC5, STAT4, STIM2, SUPT3H, SV2B, SYN3, SYT16, SYT4, TAC1, TACR1, TAPBP, TENM3, TEX2,
THSD7A, THSD7B, TIAM2, TNR, TNS3, TRHDE, TRHR, TRIM58, TRPC4, TRPC5, TSHZ1, TSHZ3, VOPP1, VPS13B, VSNL1, VWC2L, XYLT1, ZC3H8, ZMAT4, ZNF385B, ZNF804A, ZNF804B, ZRANB2

Study: PMC11801220
